Relations of Homo sapiens ECPAS in curated interaction databases, through Pathway Commons

ECPAS interacts with A4GNT (BioGRID) [PMID 33961781]; ACP3 (BioGRID) [PMID 28675297]; ADGRE5 (BioGRID) [PMID 33961781]; ADRB2 (BioGRID) [PMID 23798571]; ADRM1 (IntAct/BioGRID) [PMID 24811749, 27114451, 35271311]; AGK (BioGRID) [PMID 33961781]; AGR2 (BioGRID) [PMID 30575818]; AGTRAP (IntAct/BioGRID) [PMID 21516116, 25416956, 32296183]; ANK2 (BioGRID) [PMID 20682791]; ANKRD17 (BioGRID) [PMID 20682791, 35271311]; APLNR (IntAct/BioGRID) [PMID 28514442, 33961781]; AQP12B (BioGRID) [PMID 33961781]; AQP3 (BioGRID) [PMID 33961781]; AR (BioGRID) [PMID 35785414]; ARF6 (BioGRID) [PMID 17353931]; ARL2BP (BioGRID) [PMID 33961781]; ATP1A1 (IntAct/BioGRID) [PMID 26496610]; AXL (IntAct/BioGRID) [PMID 35384245]; B3GAT1 (BioGRID) [PMID 33961781]; BAG1 (BioGRID) [PMID 26344197]; BAP1 (BioGRID) [PMID 35446349]; BCL6 (BioGRID) [PMID 35008187]; BRCA1 (BioGRID) [PMID 26831064]; BRD4 (BioGRID) [PMID 32416067]; BSG (IntAct/BioGRID) [PMID 26186194, 28514442, 33961781, 34709727].
ECPAS interacts with BSND (IntAct/BioGRID) [PMID 32296183]; C3orf18 (BioGRID) [PMID 33961781]; C9orf78 (BioGRID) [PMID 35241646]; CACNG4 (BioGRID) [PMID 33961781]; CALR (BioGRID) [PMID 35831314]; CCDC57 (BioGRID) [PMID 20682791]; CCNF (BioGRID) [PMID 36114006]; CCT4 (BioGRID) [PMID 26344197]; CDC42 (BioGRID) [PMID 31871319]; CDKN2AIP (BioGRID) [PMID 26344197]; CENPA (BioGRID) [PMID 34079125]; CEP152 (BioGRID) [PMID 20682791]; CEP170B (BioGRID) [PMID 20682791]; CFTR (IntAct) [PMID 26618866, 36012204]; CHRM4 (IntAct/BioGRID) [PMID 28514442, 33961781]; CIT (BioGRID) [PMID 31586073]; CKS1B (BioGRID) [PMID 20682791]; CLDN10 (BioGRID) [PMID 33961781]; CLIP1 (BioGRID) [PMID 34079125]; CLN3 (IntAct/BioGRID) [PMID 20562859, 23464991]; CLTB (BioGRID) [PMID 34079125]; CMKLR1 (BioGRID) [PMID 33961781]; CMTM5 (IntAct/BioGRID) [PMID 25416956, 32296183]; CMTM6 (IntAct/BioGRID) [PMID 32296183]; CMTM8 (BioGRID) [PMID 33961781].
ECPAS interacts with CPD (BioGRID) [PMID 20682791]; CUL3 (BioGRID) [PMID 35563538]; CUL4A (BioGRID) [PMID 32235678]; CYB5B (BioGRID) [PMID 33961781]; CYLD (BioGRID) [PMID 31067453]; CYP2J2 (BioGRID) [PMID 33961781]; DCTN1 (BioGRID) [PMID 20682791]; DCTN4 (BioGRID) [PMID 28718761]; DDI2 (BioGRID) [PMID 27114451]; DDRGK1 (BioGRID) [PMID 32807901]; DDX1 (BioGRID) [PMID 26344197]; DGAT2L6 (IntAct/BioGRID) [PMID 32296183]; DHFR2 (BioGRID) [PMID 34079125]; DIRAS3 (BioGRID) [PMID 34079125]; DNAJB1 (BioGRID) [PMID 26344197]; DNAJB4 (BioGRID) [PMID 26344197]; DNAJB9 (BioGRID) [PMID 20682791]; DPP4 (BioGRID) [PMID 34709727]; DST (BioGRID) [PMID 20682791]; DUOXA2 (BioGRID) [PMID 33961781]; DUSP2 (BioGRID) [PMID 28675297]; DYNC1I1 (BioGRID) [PMID 20682791]; ECHS1 (BioGRID) [PMID 28878358]; EDEM1 (BioGRID) [PMID 32423001]; EDEM3 (BioGRID) [PMID 28366632].
ECPAS interacts with EDNRB (IntAct/BioGRID) [PMID 28514442]; EEA1 (IntAct/BioGRID) [PMID 29568061]; EEF1A1 (BioGRID) [PMID 26344197]; EGFR (BioGRID) [PMID 24797263]; EGLN3 (BioGRID) [PMID 26972000]; EIF4E (BioGRID) [PMID 26344197]; EIF4H (BioGRID) [PMID 26344197]; EIF6 (BioGRID) [PMID 34079125]; EP300 (BioGRID) [PMID 33742100]; EYA3 (BioGRID) [PMID 28675297]; FA2H (BioGRID) [PMID 33961781]; FARSA (BioGRID) [PMID 26344197]; FBXO2 (BioGRID) [PMID 20682791]; FBXO44 (BioGRID) [PMID 20682791]; FGFR3 (IntAct/BioGRID) [PMID 35384245]; FLOT1 (BioGRID) [PMID 20682791]; FLOT2 (BioGRID) [PMID 20682791]; FLT3 (IntAct/BioGRID) [PMID 35384245]; FN1 (IntAct/BioGRID) [PMID 19738201]; FOXB1 (IntAct/BioGRID) [PMID 25609649]; FOXL1 (IntAct/BioGRID) [PMID 25609649]; FPR1 (BioGRID) [PMID 33961781]; GAREM2 (BioGRID) [PMID 20682791]; GBF1 (BioGRID) [PMID 31519766]; GNAI2 (BioGRID) [PMID 26186194].
ECPAS interacts with GNB2 (BioGRID) [PMID 37689310]; GOLGB1 (BioGRID) [PMID 20682791]; GPR17 (BioGRID) [PMID 33961781]; GPR182 (BioGRID) [PMID 33961781]; GPR45 (BioGRID) [PMID 33961781]; GPR55 (BioGRID) [PMID 33961781]; GYPA (BioGRID) [PMID 33961781]; HCST (BioGRID) [PMID 33961781]; HDAC1 (BioGRID) [PMID 34709266]; HIF1A (BioGRID) [PMID 27320910]; HIGD1A (BioGRID) [PMID 26496610]; HLA-B (BioGRID) [PMID 33961781]; HNRNPA1 (BioGRID) [PMID 17643375]; HNRNPD (IntAct/BioGRID) [PMID 26496610]; HNRNPH1 (BioGRID) [PMID 26344197]; HNRNPL (BioGRID) [PMID 28611215]; HNRNPM (BioGRID) [PMID 20682791]; HRAS (IntAct/BioGRID) [PMID 30194290, 34591612]; HSD17B13 (IntAct/BioGRID) [PMID 32296183]; HSPA1A (BioGRID) [PMID 20682791, 32687490]; HSPA1B (BioGRID) [PMID 20682791, 32687490]; HSPA7 (BioGRID) [PMID 20682791, 32687490]; HSPA8 (BioGRID) [PMID 32687490]; HSPB1 (IntAct/BioGRID) [PMID 25277244]; HTR2C (IntAct/BioGRID) [PMID 28514442, 33961781].
ECPAS interacts with IBTK (BioGRID) [PMID 29395067]; ICE1 (IntAct/BioGRID) [PMID 26496610]; IKBKG (IntAct) [PMID 14743216]; IL13RA2 (IntAct/BioGRID) [PMID 28514442, 33961781]; KDELR2 (BioGRID) [PMID 33961781]; KDM1A (BioGRID) [PMID 34709266]; KDM2A (BioGRID) [PMID 20682791]; KDM2B (BioGRID) [PMID 20682791]; KDM3A (BioGRID) [PMID 26344197]; KIF1B (BioGRID) [PMID 20682791]; KIF5B (BioGRID) [PMID 20682791]; KRAS (IntAct) [PMID 30194290]; LATS2 (BioGRID) [PMID 24255178]; LDHB (BioGRID) [PMID 26344197]; LIMK2 (IntAct/BioGRID) [PMID 32707033]; LMBR1L (BioGRID) [PMID 31073040]; LRRC31 (BioGRID) [PMID 33005030]; LRRK2 (IntAct) [PMID 31046837]; LYPD3 (IntAct/BioGRID) [PMID 26186194, 28514442]; MAGEA8 (BioGRID) [PMID 33961781]; MAL2 (IntAct/BioGRID) [PMID 32296183]; MAN2B1 (BioGRID) [PMID 26344197]; MAPK6 (IntAct/BioGRID) [PMID 26972000]; MAPT (BioGRID) [PMID 36634849]; MARCHF5 (BioGRID) [PMID 20682791].
ECPAS interacts with MAS1 (IntAct/BioGRID) [PMID 28514442]; MFSD4A (BioGRID) [PMID 33961781]; MGARP (BioGRID) [PMID 33961781]; MKI67 (BioGRID) [PMID 20682791]; MOB4 (BioGRID) [PMID 22863883]; MS4A4A (IntAct/BioGRID) [PMID 30833792]; MYH10 (BioGRID) [PMID 20682791]; MYH7 (BioGRID) [PMID 20682791]; MYO10 (BioGRID) [PMID 20682791]; MYO1B (BioGRID) [PMID 20682791]; NANOG (BioGRID) [PMID 26687479]; NOP14 (IntAct/BioGRID) [PMID 26496610]; NPTN (BioGRID) [PMID 33961781]; NPY2R (IntAct/BioGRID) [PMID 28514442, 33961781]; NRAS (IntAct/BioGRID) [PMID 30194290]; NRP1 (BioGRID) [PMID 34709727]; NTNG1 (BioGRID) [PMID 33961781]; NTRK1 (BioGRID) [PMID 25921289]; OPALIN (BioGRID) [PMID 33961781]; OPRM1 (IntAct/BioGRID) [PMID 28514442, 33961781]; ORAI1 (BioGRID) [PMID 33961781]; P2RY10 (BioGRID) [PMID 33961781]; P2RY6 (IntAct/BioGRID) [PMID 30833792]; P2RY8 (BioGRID) [PMID 33961781]; PAK4 (IntAct) [PMID 29100370].
ECPAS interacts with PCM1 (IntAct/BioGRID) [PMID 16189514]; PCYT1B (BioGRID) [PMID 20682791]; PHF21A (BioGRID) [PMID 34709266]; PLBD2 (IntAct/BioGRID) [PMID 26496610]; PLD3 (BioGRID) [PMID 35007762]; PLEKHA3 (BioGRID) [PMID 35271311]; PLEKHA4 (BioGRID) [PMID 31091453]; POU5F1 (BioGRID) [PMID 26687479]; PPM1B (BioGRID) [PMID 37506885]; PRKN (BioGRID) [PMID 35256949]; PSMA1 (BioGRID) [PMID 35271311]; PSMA2 (BioGRID) [PMID 19193609, 35271311]; PSMA4 (BioGRID) [PMID 35271311]; PSMA5 (BioGRID) [PMID 26344197, 35271311]; PSMA6 (BioGRID) [PMID 20682791, 26344197, 35271311]; PSMA7 (BioGRID) [PMID 28821611, 35271311]; PSMB1 (BioGRID) [PMID 35271311]; PSMB2 (BioGRID) [PMID 32723828, 35271311]; PSMB3 (BioGRID) [PMID 35271311]; PSMB5 (BioGRID) [PMID 35271311]; PSMB7 (BioGRID) [PMID 33961781, 35271311]; PSMB9 (BioGRID) [PMID 33961781]; PSMC1 (IntAct/BioGRID) [PMID 24811749, 35271311]; PSMC2 (IntAct/BioGRID) [PMID 20682791, 24811749, 35271311]; PSMC3 (IntAct/BioGRID) [PMID 24811749, 28821611, 35271311].
ECPAS interacts with PSMC4 (IntAct/BioGRID) [PMID 20682791, 24811749, 35271311]; PSMC5 (IntAct/BioGRID) [PMID 22863883, 24811749, 28821611, 35271311]; PSMC6 (IntAct/BioGRID) [PMID 20682791, 24811749, 26344197, 35271311]; PSMD1 (BioGRID) [PMID 20682791, 26344197, 35271311]; PSMD11 (IntAct/BioGRID) [PMID 22863883, 24811749, 35271311]; PSMD12 (IntAct/BioGRID) [PMID 22863883, 24811749, 26344197, 35271311]; PSMD13 (IntAct/BioGRID) [PMID 22863883, 24811749, 35271311]; PSMD14 (IntAct/BioGRID) [PMID 22863883, 24811749, 28821611]; PSMD2 (BioGRID) [PMID 35271311]; PSMD3 (IntAct/BioGRID) [PMID 22863883, 24811749, 26344197, 35271311]; PSMD4 (IntAct/BioGRID) [PMID 20682791, 24811749, 27114451]; PSMD6 (IntAct/BioGRID) [PMID 24811749, 35271311]; PSMD7 (IntAct/BioGRID) [PMID 24811749, 35271311]; PSMD8 (IntAct/BioGRID) [PMID 22863883, 24811749, 35271311]; PSME3 (IntAct) [PMID 24811749]; PTH2R (BioGRID) [PMID 33961781]; PTP4A3 (IntAct/BioGRID) [PMID 17353931]; RAB11FIP4 (BioGRID) [PMID 20682791]; RAB9A (BioGRID) [PMID 34079125]; RABEP1 (BioGRID) [PMID 20682791]; RABIF (BioGRID) [PMID 26344197]; RAD23B (BioGRID) [PMID 26344197, 27114451]; RAN (BioGRID) [PMID 35271311]; RANGAP1 (BioGRID) [PMID 35271311]; RCN2 (BioGRID) [PMID 20682791].
ECPAS interacts with RCOR1 (BioGRID) [PMID 34709266]; RET (BioGRID) [PMID 16189514]; RHOF (BioGRID) [PMID 31871319]; RNF123 (BioGRID) [PMID 29676528]; RNF168 (BioGRID) [PMID 20682791]; RNF169 (IntAct) [PMID 21252943]; RNF217 (BioGRID) [PMID 20682791]; ROR1 (IntAct/BioGRID) [PMID 35384245]; RP2 (IntAct/BioGRID) [PMID 26186194, 28514442]; RPN1 (IntAct) [PMID 24811749]; RPN2 (IntAct) [PMID 24811749]; RPS23 (BioGRID) [PMID 22863883]; RPS24 (BioGRID) [PMID 34079125]; RPS26 (BioGRID) [PMID 22863883]; RTCB (BioGRID) [PMID 26344197]; RTRAF (BioGRID) [PMID 26344197]; S100A6 (BioGRID) [PMID 33961781]; SEM1 (IntAct/BioGRID) [PMID 24811749, 28396413]; SF3B2 (BioGRID) [PMID 20682791]; SGTB (IntAct/BioGRID) [PMID 26496610]; SH3PXD2A (BioGRID) [PMID 26496610]; SIRT7 (BioGRID) [PMID 22586326]; SLC10A7 (IntAct/BioGRID) [PMID 28514442, 33961781]; SLC16A11 (IntAct) [PMID 28666119]; SLC18A1 (IntAct/BioGRID) [PMID 28514442, 33961781].
ECPAS interacts with SLC18A2 (BioGRID) [PMID 33961781]; SLC1A1 (BioGRID) [PMID 33961781]; SLC1A5 (IntAct/BioGRID) [PMID 26496610]; SLC28A2 (BioGRID) [PMID 33961781]; SLC2A1 (BioGRID) [PMID 33961781]; SLC2A5 (IntAct/BioGRID) [PMID 28514442]; SLC2A9 (BioGRID) [PMID 33961781]; SLC33A1 (IntAct/BioGRID) [PMID 26496610]; SLC39A9 (IntAct/BioGRID) [PMID 28514442, 33961781]; SLC47A1 (BioGRID) [PMID 33961781]; SMCHD1 (BioGRID) [PMID 26344197]; SNAI1 (BioGRID) [PMID 29331416]; SNCA (BioGRID) [PMID 36634849]; SNRNP200 (IntAct) [PMID 24811749]; SNU13 (BioGRID) [PMID 26344197]; SNX2 (BioGRID) [PMID 35271311]; SPACA1 (IntAct/BioGRID) [PMID 26186194, 28514442, 33961781]; SPECC1L (BioGRID) [PMID 20682791]; SPICE1 (IntAct/BioGRID) [PMID 26496610]; SPTAN1 (BioGRID) [PMID 22939629, 26344197]; STAU1 (BioGRID) [PMID 30948266]; STIP1 (BioGRID) [PMID 33239621]; SYNE1 (BioGRID) [PMID 20682791]; SYNE2 (BioGRID) [PMID 20682791]; SYP (BioGRID) [PMID 33961781].
ECPAS interacts with TATDN1 (BioGRID) [PMID 26344197]; TFRC (BioGRID) [PMID 34709727]; TGFBR2 (BioGRID) [PMID 28443643]; THOC2 (IntAct/BioGRID) [PMID 26496610]; THOC7 (BioGRID) [PMID 35271311]; TIMM8B (BioGRID) [PMID 26344197]; TIPARP (BioGRID) [PMID 35439318]; TMED4 (BioGRID) [PMID 20682791]; TMEM132A (IntAct/BioGRID) [PMID 26496610]; TMEM150A (BioGRID) [PMID 33961781]; TMEM199 (IntAct/BioGRID) [PMID 28514442, 33961781]; TMEM267 (IntAct/BioGRID) [PMID 28514442, 33961781]; TMOD1 (BioGRID) [PMID 34079125]; TMPRSS2 (BioGRID) [PMID 34709727]; TMPRSS4 (BioGRID) [PMID 34709727]; TNFRSF10D (IntAct/BioGRID) [PMID 32296183]; TNFSF14 (BioGRID) [PMID 33961781]; TOLLIP (BioGRID) [PMID 35271311]; TREM1 (BioGRID) [PMID 33961781]; TRIM67 (BioGRID) [PMID 36215168]; TRIOBP (BioGRID) [PMID 35271311]; TSNAX (IntAct/BioGRID) [PMID 26496610]; TSR1 (BioGRID) [PMID 22863883]; TUBA1A (BioGRID) [PMID 20682791]; TUBB (BioGRID) [PMID 20682791].
ECPAS interacts with TUBB4B (BioGRID) [PMID 20682791]; TXNL1 (BioGRID) [PMID 22863883]; UBE2G2 (BioGRID) [PMID 20682791]; UBE2Q1 (BioGRID) [PMID 20682791]; UBQLN2 (IntAct) [PMID 24811749]; UBR4 (BioGRID) [PMID 22863883]; UCHL5 (BioGRID) [PMID 22863883, 34761751, 35271311]; UFL1 (BioGRID) [PMID 32807901]; UIMC1 (BioGRID) [PMID 20682791]; USP9X (IntAct/BioGRID) [PMID 26496610]; VAV1 (BioGRID) [PMID 32203420]; VIPR1 (BioGRID) [PMID 33961781]; VIRMA (BioGRID) [PMID 29395067, 29507755]; VPS11 (BioGRID) [PMID 20682791]; VPS26A (BioGRID) [PMID 20682791]; VPS36 (BioGRID) [PMID 20682791]; VSIG4 (BioGRID) [PMID 33961781]; WDR26 (BioGRID) [PMID 22863883]; WDR5 (BioGRID) [PMID 33022573]; XPO1 (BioGRID) [PMID 26344197]; ZDHHC5 (IntAct) [PMID 31402609]; ZNF483 (BioGRID) [PMID 20682791]; ZRANB1 (BioGRID) [PMID 35944360].